# GOBP_POSITIVE_REGULATION_OF_LEUKOCYTE_ADHESION_TO_ARTERIAL_ENDOTHELIAL_CELL

Organism: Mus musculus
Source: MSigDB 2026.2.Mm, GO biological process

positive regulation of leukocyte adhesion to arterial endothelial cell

Members (5):
- Tnf (tumor necrosis factor)
- Efnb2 (ephrin B2)
- Epha4 (Eph receptor A4)
- Sell (selectin, lymphocyte)
- Alox5 (arachidonate 5-lipoxygenase)

Exact source: GO:1904999
